Compound: PD168463
Species: Homo sapiens
Database: Probes & Drugs

Targets (4):
- ACHE (acetylcholinesterase (Yt blood group)): biochemical pActivity 4.78
- BCHE (butyrylcholinesterase): covalent; biochemical pActivity 4.97
- MAOA (monoamine oxidase A): biochemical pActivity 4.71
- MAOB (monoamine oxidase B): biochemical pActivity 4.63
